Disease: benign neoplasm
Species: Danio rerio
Database: Alliance of Genome Resources disease annotations
Description: A disease of cellular proliferation that results in abnormal growths in the body which lack the ability to metastasize.
Identifier: DOID:0060072
Synonyms: benign neoplasms
Parent terms: is a disease of cellular proliferation
Child terms with annotated genes: cell type benign neoplasm (745); organ system benign neoplasm (524); hamartoma (30)
Further genes annotated only to more specific terms: 921
Evidence codes: IEA electronic annotation

Associated genes (16):
- alg3 (ALG3 alpha-1,3- mannosyltransferase): implicated via orthology, IEA based on Alg3 (Dme)
- lats2 (large tumor suppressor kinase 2): implicated via orthology, IEA based on wts (Dme)
- hrasb (HRas proto-oncogene, GTPase b): implicated via orthology, IEA based on Ras85D (Dme)
- dlg4b (discs large MAGUK scaffold protein 4b): implicated via orthology, IEA based on dlg1 (Dme)
- zgc:55558 (zgc:55558): implicated via orthology, IEA based on Ras85D (Dme)
- erbb2 (erb-b2 receptor tyrosine kinase 2): implicated via orthology, IEA based on Erbb2 (Rno)
- scrib (scribble planar cell polarity protein): implicated via orthology, IEA based on scrib (Dme)
- alg9 (ALG9 alpha-1,2-mannosyltransferase): implicated via orthology, IEA based on Alg9 (Dme)
- dlg1b (discs large MAGUK scaffold protein 1b): implicated via orthology, IEA based on dlg1 (Dme)
- dlg1a (discs large MAGUK scaffold protein 1a): implicated via orthology, IEA based on dlg1 (Dme)
- nras (NRAS proto-oncogene, GTPase): implicated via orthology, IEA based on Ras85D (Dme)
- sult1st4 (sulfotransferase family 1, cytosolic sulfotransferase 4): implicated via orthology, IEA based on SULT1A1 (Hsa)
- dlg3 (discs large MAGUK scaffold protein 3): implicated via orthology, IEA based on dlg1 (Dme)
- lats1 (large tumor suppressor kinase 1): implicated via orthology, IEA based on wts (Dme)
- dlg2 (discs large MAGUK scaffold protein 2): implicated via orthology, IEA based on dlg1 (Dme)
- hrasa (HRas proto-oncogene, GTPase a): implicated via orthology, IEA based on Ras85D (Dme)
